lobula plate intrinsic neuron
Drosophila melanogaster, Alliance of Genome Resources curated wild-type expression

Any interneuron that innervates only the lobula plate (Raghu and Borst, 2011).

Identifier: FBbt:00003910
Synonyms: Lpi
Parent terms: is a adult optic lobe intrinsic neuron
Child terms with annotated genes: lobula plate intrinsic neuron ChaLPinew1 (1); lobula plate intrinsic neuron LPi4-3 (1); lobula plate intrinsic neuron LPi3-4 (1)

Genes expressed here (1):
- VGlut (Vesicular glutamate transporter): (adult stage, in situ reporter) PMID:21573163

Further genes annotated to more specific terms (2):
- ChAT (Choline acetyltransferase)
- DIP-delta (Dpr-interacting protein delta)
